Set: cellular response to calcium ion
Species: Homo sapiens
Database: Harmonizome dataset GO Biological Process Annotations 2023
Description: Any process that results in a change in state or activity of a cell (in terms of movement, secretion, enzyme production, gene expression, etc.) as a result of a calcium ion stimulus. (Gene Ontology, GO_0071277)
Link: http://amigo.geneontology.org/amigo/term/GO_0071277
Set type: biological process
Association: gene-biological process associations from curated gene annotations
Measurement: association by literature curation

Genes (70):
SYT17 RYR3 MEF2A SYT6 CPNE8 SYT11 SYT10 RASGRP2 RYR1 SYT3 CPNE7 LCE1D ALOX15 CPNE2 SYT9 SYT8 CLIC4 CPNE3 CPNE9 ITPKA RASA4 ITPKC MCOLN1 ITPKB ADCY1
CHP2 SYT1 ALOX5AP ECT2 GUCA1A ADGRV1 SCN5A SMPD1 PLCG2 PRKAA1 CPNE5 PRKAA2 NEUROD2 CPNE6 CLU KCNH1 PPIF SYT2 MEF2C CDKN2AIP SYT13 CAPN3 ADCY8 BRAF CPNE4
CPNE1 GPLD1 PKD2 WNT5A SYT5 ADD1 LGMN CAMK2D SYT7 CACNA1A ACER1 NLGN1 SYT4 CRHBP SYT15 IQGAP1 DPEP1 SLC25A24 AKR1C3 DMTN
